Organism: Xenopus tropicalis
Source: Gene Ontology annotations
Aspect: molecular function
Evidence codes: IBA biological aspect of ancestor

Genes annotated directly (3):
- slc36a1 (solute carrier family 36 (proton/amino acid symporter), member 1): enables, IBA
- slc36a4 (solute carrier family 36 (proton/amino acid symporter), member 4): enables, IBA
- slc6a20 (solute carrier family 6 (proline IMINO transporter), member 20): enables, IBA

GO term: L-proline transmembrane transporter activity
Enables the transfer of L-proline from one side of a membrane to the other. L-proline is pyrrolidine-2-carboxylic acid.
Identifier: GO:0015193
Parent terms: is a neutral L-amino acid transmembrane transporter activity; is a L-amino acid transmembrane transporter activity
